# PMC4313732 F2

Organism: Homo sapiens
Source: Enrichr library PFOCR Pathways 2023
Set type: genes read from a pathway figure of a published paper
Resource: https://pfocr.wikipathways.org/

Genes (25):
- IRF3 (interferon regulatory factor 3)
- IFI203
- STAT2 (signal transducer and activator of transcription 2)
- STAT1 (signal transducer and activator of transcription 1)
- RNASEL (ribonuclease L)
- IFI209
- IRF1 (interferon regulatory factor 1)
- IFI205
- USP18 (ubiquitin specific peptidase 18)
- CGAS (cyclic GMP-AMP synthase)
- IFI214
- IFI207
- IFI203-PS
- MAVS (mitochondrial antiviral signaling protein)
- MNDAL
- IFI206
- AIM2 (absent in melanoma 2)
- CH25H (cholesterol 25-hydroxylase)
- IFI204
- IFI208
- IFI211
- IFI16 (interferon gamma inducible protein 16)
- IRF9 (interferon regulatory factor 9)
- IRF7 (interferon regulatory factor 7)
- IFI213

Study: PMC4313732
